Organism: Homo sapiens
Source: Enrichr library Rummagene transcription factors
Set type: gene sets mined from supplementary tables of open-access papers
Resource: https://rummagene.com/

Genes (35):
- AKR1C3 (aldo-keto reductase family 1 member C3)
- KICS2 (KICSTOR subunit 2)
- SLC39A4 (solute carrier family 39 member 4)
- HDAC2 (histone deacetylase 2)
- CENPF (centromere protein F)
- LRRN1 (leucine rich repeat neuronal 1)
- AKR1C1 (aldo-keto reductase family 1 member C1)
- PAPPA2 (pappalysin 2)
- TIMM8A (translocase of inner mitochondrial membrane 8A)
- CHD2 (chromodomain helicase DNA binding protein 2)
- LRRC75B (leucine rich repeat containing 75B)
- STOML1 (stomatin like 1)
- SNIP1 (Smad nuclear interacting protein 1)
- WFDC3 (WAP four-disulfide core domain 3)
- DSG3 (desmoglein 3)
- TRPC4 (transient receptor potential cation channel subfamily C member 4)
- TEDDM1 (transmembrane epididymal protein 1)
- MAP3K4 (mitogen-activated protein kinase kinase kinase 4)
- GFOD2 (Gfo/Idh/MocA-like oxidoreductase domain containing 2)
- GTF2E2 (general transcription factor IIE subunit 2)
- AKR1C4 (aldo-keto reductase family 1 member C4)
- CNOT6 (CCR4-NOT transcription complex subunit 6)
- ZFTA (zinc finger translocation associated)
- ADTRP (androgen dependent TFPI regulating protein)
- HOXB1 (homeobox B1)
- MMP17 (matrix metallopeptidase 17)
- TMED1 (transmembrane p24 trafficking protein 1)
- AKR1C2 (aldo-keto reductase family 1 member C2)
- POLD3 (DNA polymerase delta 3, accessory subunit)
- MRPL12 (mitochondrial ribosomal protein L12)
- ITPRID2 (ITPR interacting domain containing 2)
- UBR5 (ubiquitin protein ligase E3 component n-recognin 5)
- LBH (LBH regulator of Wnt signaling pathway)
- DOCK7 (dedicator of cytokinesis 7)
- F12 (coagulation factor XII)

Gene list: PMC10243915-uxad037 Suppl Supplementary Table S1B-Table s3b.pdf-190-HDX HDX
Study: PMC10243915
